microRNA set: Chsy1
Species: Mus musculus
Database: miEAA, miRTarBase mature

microRNAs (2):
mmu-miR-297a-5p, mmu-miR-362-5p
